Phenotype: persistent antennal lobe projection neuron
Species: Drosophila melanogaster
Database: FlyBase phenotype annotations (phenotypic class, or the anatomical structure affected)
Description: An adult antennal lobe projection neuron that develops from a larval antennal lobe projection neuron (Marin et al., 2005). Axons and dendrites of these neurons are extensively remodeled during metamorphosis (Marin et al., 2005).
Identifier: FBbt:00007456
Synonyms: PPN
Parent terms: is a primary interneuron; is a adult antennal lobe projection neuron
Child terms with annotated genes: adult antennal lobe projection neuron VA2 adPN (1); adult antennal lobe projection neuron DL1 adPN (26)

Genes whose perturbation gives this phenotype (2):
- usp (ultraspiracle): usp<3> PMID:15659487
- babo (baboon): babo<4> PMID:15659487

Further genes annotated to more specific terms (27):
- Sumo (Small ubiquitin like modifier)
- Snr1 (Snf5-related 1)
- drl (derailed)
- GlyRS (Glycyl-tRNA synthetase)
- HDAC1 (Histone deacetylase 1)
- Tbcb (Tubulin-binding cofactor B)
- brm (brahma)
- Tbcd (Tubulin-binding cofactor D)
- nub (nubbin)
- Dcr-1 (Dicer-1)
- pasha (partner of drosha)
- lola (longitudinals lacking)
- Rab5 (Rab5)
- Strip (Striatin interacting protein)
- drosha (drosha)
- pros (prospero)
- E(Pc) (Enhancer of Polycomb)
- dom (domino)
- velo (veloren)
- tko (technical knockout)
- Dscam1 (Down syndrome cell adhesion molecule 1)
- AGO1 (Argonaute-1)
- meigo (medial glomeruli)
- lwr (lesswright)
- Bap55 (Brahma associated protein 55kD)
- acj6 (abnormal chemosensory jump 6)
- tup (tailup)
